Gene set: fanca
Organism: Homo sapiens
Source: Harmonizome dataset GeneRIF Biological Term Annotations
Set type: biological term
Association: gene-biological term associations from literature-supported statements describing functions of genes
Measurement: association by literature curation
Fanconi anemia, complementation group A. The Fanconi anemia complementation group (FANC) currently includes FANCA, FANCB, FANCC, FANCD1 (also called BRCA2), FANCD2, FANCE, FANCF, FANCG, FANCI, FANCJ (also called BRIP1), FANCL, FANCM and FANCN (also called PALB2). The previously defined group FANCH is the same as FANCA. Fanconi anemia is a genetically heterogeneous recessive disorder characterized by cytogenetic instability, hypersensitivity to DNA crosslinking agents, increased chromosomal breakage, and defective DNA repair. The members of the Fanconi anemia complementation group do not share sequence similarity; they are related by their assembly into a common nuclear protein complex. This gene encodes the protein for complementation group A. Alternative splicing results in multiple transcript variants encoding different isoforms. Mutations in this gene are the most common cause of Fanconi anemia. [provided by RefSeq, Jul 2008] (NCBI Entrez Gene Database, 2175)

Genes (14):
ATM, ATR, BRCA1, BRCA2, FANCA, FANCC, FANCG, FANCL, HSP90AA1, IKBKB, IL1B, MIR503, TLR7, TLR8
